# creatine transmembrane transport (GO:0015881)

Organism: Mus musculus
Source: miEAA, GO Annotations indirect mature

microRNAs (28):
- mmu-miR-19b-3p
- mmu-miR-329-3p
- mmu-miR-466i-3p
- mmu-miR-1298-5p
- mmu-miR-34b-5p
- mmu-miR-466h-5p
- mmu-miR-466m-5p
- mmu-miR-466f-3p
- mmu-miR-466p-3p
- mmu-miR-466d-3p
- mmu-let-7b-5p
- mmu-miR-466o-3p
- mmu-miR-466m-3p
- mmu-miR-466b-3p
- mmu-miR-466c-3p
- mmu-miR-466a-3p
- mmu-miR-5129-5p
- mmu-miR-1b-5p
- mmu-miR-362-3p
- mmu-miR-467g
- mmu-miR-669m-5p
- mmu-miR-491-5p
- mmu-miR-466e-3p
- mmu-miR-297b-3p
- mmu-miR-137-3p
- mmu-miR-466j
- mmu-miR-664-3p
- mmu-miR-149-5p
